Organism: Homo sapiens
Source: Harmonizome dataset Allen Brain Atlas Adult Human Brain Tissue Gene Expression Profiles
Set type: tissue
Association: gene-tissue associations by differential expression of gene across tissues
Measurement: gene expression by microarray

High expression (1070):
ASB12 C17orf67 WNK3 IRX6 PAK1IP1 PMCH POC5 LOC100132240 DHRS4-AS1 C5orf22 NORAD KRT13 GLG1 CD5 HDC PADI6 FAM90A1 LOC642852 MCTP2 DKK1 LINC00574 CEP70 SALL4 ALK FAIM
CASK AASDHPPT TXNDC5 DOK1 NEB IGFBP3 SCAPER CTAGE9 TAGAP CTAGE6 CTAGE11P CTAGE4 QRFPR RSU1 OCRL MAOB SYT6 MINAR2 STRA13 TRMT112 RPN1 RAP1B QPCT KCNE2 THEM4
ISM1 KRTAP19-2 SSTR1 ZBED10P NUB1 HRH3 LRRN4CL SMIM10L2A SNRPD2P1 RBBP8 MIA2 DUT DNAJC13 CFAP20DC APCDD1 AGRP FNDC9 SSR4P1 SNRPD2 DKC1 TERF2IP ABRAXAS2 HMGN5 IL13RA2 SNX4
TRAM2-AS1 SWT1 GOLGA3 JCHAIN PLA2G4E ANOS1 APOC1 CCNO IL37 MTHFSD TMEM45B WFDC5 UTP25 GPC3 HCRT WBP4 LOC732272 LRCH2 NAP1L6P MIR137HG LOC100131532 VAX1 SIM1 CFAP97 GALR1
SENP6 CRHBP STKLD1 CENPH GHRH NDUFAF2 TBX3 RERE COL9A1 ATP2C2 MSRB2 LETR1 MAK16 WDR48 GNG2 EIF4A1P6 TLE6 MLEC MTCH2 PLOD2 MKI67 CYP4Z1 ZNF75D MPHOSPH10 MYBPC2
SPRR2G SCAND1 CLDN1 RANBP1 AIRE MAGEC3 PTBP3 PAGE1 AEN TSG101 ABCB6 OR6N2 PPP1R1C NPB LYPD6 HCRTR2 TMEM35A IQCH TBL1X SUPT3H RPP38 CELF6 ZCWPW2 TRMT112P6 BARX2
SNX7 HES5 ZXDA SLC18A2 AR DHX58 PEX39 RCN2 CHRNA7 LPA DAAM1 TMA7 ATXN3 ZAP70 GPC4 CHST9 OR13C5 UCHL1 PARVB DZANK1 WNT7B C2orf66 CYP4X1 UTP15 THSD7B
SARNP DPF2 EIF2AK2 SGSH ZNF597 LSM7 IRF9 LOC644662 HSFY1 PARN PRKAR2A POGLUT1 TADA3 GLYAT ISG20 PRSS36 CDC25A SETD4 PLK3 DPP7 ABHD15 VN1R2 PYGO2 FBXO30 COG5
TCEAL1 MRPS6 LOC642929 VAT1 GET1 HEYL EME2 M6PR TEX38 ZNF804A ZNF705D TPST1 ARID4A GSTA3 TDRD12 SULF1 GHDC TOX2 GNG4 C16orf82 C12orf60 APLP2 WDR5B KCNIP4 ANXA3
OTP PCSK1N LOC100130811 SLC26A8 LOC643441 TSN HAS3 FBXO43 GPX7 LARP7 TRAIP PIWIL2 CLIC5 TUFT1 PDE5A TTTY3B GADD45GIP1 ZNF280C LOC390705 PNPO APOE SPC25 SCN7A SLC50A1 LIX1
TUBB HSD17B10 TMED8 URB1-DT GTPBP3 FZD5 MAOA ORMDL1 SIX6 CDNF TMEM42 UQCC6 ZNF826P VWDE LINC02880 RBAKDN CCT5 OVOS1P DNTTIP2 GRAMD1C NXF5 WDR27 RSPO2 NPNT CARTPT
FGF14-AS2 DCHS2 ATP10D GHR BPHL FTO PBDC1 PPP1R10 WBP1L RESP18 XK UNC119B TRIM58 LRRC52 PCDH18 UBE2N CNTNAP3 CALY CFAP119 LINC01548 FBXL2 ZFP90 CALCR ZFP28 UQCC3
OR8S1 TRH ATP6V1D OXT NXF2 GPX3 SGMS2 DIRAS3 CLTCL1 SOAT2 C10orf67 ACOT9 GNG8 CCT8 LOC728392 PFDN2 LMAN2L ZNF185 PAM ATP6V1G1 ISL1 TYR PDHA1 FABP1 AK9
TMEM89 INSL5 CTH SMIM10L2B AIFM2 BRINP3 LOC441052 RAD17 OXTR ACO1 FATE1 SCOC ID4 SMAD5-AS1 PDCD5 GAD1 IMPACT SIN3A ADCYAP1 RGS17 FHAD1 BTF3L4 PPP2R3B UTP11 PLEKHM3
CDS2 ASIP LAPTM4A SP5 PPAT MEAF6 MCCD1 AVP PPM1N P4HA2 RANGRF TMEM150A GPR83 MYH7 GABRQ SRP72 ARHGAP18 FAM217A FAM25A FMO2 SH3KBP1 DIAPH1 C9orf43 NOL3 MORC1
KATNAL1 JPT1 RPA1 BANF1 CHEK2P2 FRMPD1 GSAP OSTM1 PCYOX1 GABRB1 SCG2 DLX2 NAA38 SLC25A36 IL27 DRC12 TTPAL SCML4 GNRHR SUOX PPID LOC100132147 CENPO VANGL2 NAP1L5
CD200 MAGED1 CGNL1 CCL15 MAPDA LUZP2 STK32B TMEM217 TBL1Y AKIP1 G3BP1 KCNJ5 SLC7A4 POLI TRIM66 DNAAF4 ARPC1A PTPRM LMO7DN RAB9B NKAIN4 ATP7A SLC22A17 FAM91A1 ODAD4
POTED SLC25A1 PSME2 LY6K FOXD2 CUL4B ACOT12 PABPC1L2B TUBB3 CORO1C CAPN12 TUSC1 EIF4A1 MEI1 ZCCHC17 PCBD1 CYP2U1 PATL2 DPY30 DEUP1 DCAF4 SAMD11 KANSL1-AS1 CCL18 CST2
LORICRIN PLD6 MARCHF1 ARHGAP36 PODNL1 SCGB3A1 PARS2 RRN3P2 LOC400590 COPS3 MUC3B XPO5 NAGS ZFR2 C11orf71 PPIL1 KCNIP1 PXDC1 DZIP3 FLJ13224 FLJ45248 SCPEP1 CD1B FAM169A TMEM91
ADH4 BET1 STMN2 CFAP91 DPYSL3 TTC5 DTD1 PLIN1 GSPT2 NUFIP2 C22orf42 LOXL1 TTTY6B CD55 SMAD2 INTS2 HSD17B7P2 PARP3 UBR1 CREB3 EPCAM GEMIN5 NPR3 TSPAN12 TRAPPC3L
NTSR2 EIF3J-DT OR13C4 ZAN DRD2 GORAB PHF1 FAM110B RRN3 EID1 CD8A UAP1L1 TRIM24 SLC25A35 CRABP2 ZNF676 RPP40 AMACR C8orf82 DMGDH ABHD1 SPIN4 ARL6IP1 GABRG3 SV2C
AIG1 LYPD6B ATF6 C17orf107 TEK PCSK5 SPINT2 BMPR2 GRN RUNX2 KCTD10 TP53BP1 FAM238C TBC1D14 FADS1 TTC29 FGFBP3 ANKFN1 LOC389607 HSPBAP1 ABCC4 LOC649330 TIMM50 PCSK4 HMGN4
WDR43 ZNF568 GALR2 CCDC191 SNRPD3 SLC22A1 FLVCR1-DT AK7 CEACAM4 GATA6 DDAH2 GPR84 SCN9A PADI4 SHFL WEE2-AS1 CADM1 C9orf152 KLHL9 COL28A1 IGDCC4 RD3 WDR1 CNTNAP3P2 SAMD9
NUDT6 SLC26A11 CRLF3 SLC25A21 YTHDF2 ISYNA1 TMEM14A TSPAN19 TRMT6 MAGED4B LOC284412 POT1 PRR5-ARHGAP8 CIMIP2C OR8U9 AK8 DLX5 SCAND3 NSUN7 PGR DLL3 HCFC1R1 SLX4IP RRAGC SAYSD1
IFIT5 ANKRD55 TNMD BCKDHB ANKRD30BP2 ZBTB11-AS1 TMEM114 CPAMD8 MTTP NOPCHAP1 SLC39A12-AS1 EMC1 GABRG1 CDT1 KPNA2 CTXN2 SMCO4 TEX26 DHRS2 SPATC1 CEP290 FAM174B FICD CYP4Z2P CXXC4
DYNLRB1 GPR148 KIAA0825 MYOT CCDC102B PUM3 KBTBD6 TMEM196 CBX1 AKAP14 SPACA9 SRP19 PDIA4 NXN ELAC1 GEN1 ECD SPANXA2-OT1 SAMD3 MAFG PRRC2C TMEM17 C22orf23 NLRP2 LOXL3
MCFD2 SPTLC1 SUCO TMEM255A LOC100131564 OR3A2 NUDT10 PTPN12 MLNR CCDC125 LOC392196 SAXO6 ACSL4 MESD SCN3A PNPLA4 NEK10 NRARP DGKK CD63 CRYL1 AXL CTAGE15 PYCR1 COPB2
INTS3 METTL5 CCDC32 CIROZ MPHOSPH6 OR6V1 TMX4 UFD1 ENY2 GRXCR2 LOC79160 CASTOR1 TAOK3 STRN3 OR2M4 LOC401131 RTP5 NUDT11 UBAP1L ITGB3 NOX5 TSR1 PROC CCDC181 USP10
FNDC3B RABIF AZI2 CENPL ZNF512 WDR44 GLT8D1 OR6X1 CCDC112 ALB DHX40 TAF9B FOXN4 HEBP2 BAIAP3 C10orf88 ASNSD1 JHY DLX3 WDR36 TAS2R1 GPR17 SLC22A6 SEMA3C ACSS2
SRP14 HENMT1 SUSD1 SPICE1 PTF1A MAPK1IP1L ALG9 TXLNG DNAI4 LIN7B ASIC2 ZNF462 TMTC3 IKBIP KRT4 CITED4 ASB15 FAM194C TINAG CBX5 PKLR CITED1 DNAAF1 PTGFR EPHA5-AS1
PDZD11 JAK3 ADH5 GNAI1 HSDL1 PANX3 ZCCHC7 LOC150519 PTS GJB7 PPM1K ASCC3 REEP1 HLA-DQA1 MORN4 NXPH1 RPL38 RRAGB ZNF10 COMTD1 ME2 SLC6A15 NOP58 ACADM SRBD1
AVPR1A LRRC70 SST PFN4 CCDC174 AVEN GUCY1B1 KRTAP12-1 TXNRD3 ZCCHC18 GDPD2 MRPS26 OR10V1 GALNT16 SMIM15 CXCL17 EIF4ENIF1 COX17 TMPRSS11E N4BP2 LOC100049716 OR5K3 UBE2Q2P1 SGPL1 GAL
FKBP11 GABARAP RPS28 TIGD4 HMGCLL1 TUBB2B RSPH4A GNG10 CHODL SGO2 ZSCAN1 TIMCC CLGN CDK4 SDK2 LPL KLHDC10 ACTL8 LRIG1 CABLES1 TCEAL2 CLIC1 FAM133A BSCL2 ZNF280B
KL HAPLN3 GSTP1 ZMYM3 PRMT2IP LEPR HSD17B7 KIAA1191 SLC17A5 FLJ37035 SNX33 QRFP CD27 WDR77 CCDC122 NANOS1 RAB6D INSM2 SLC5A3 NPVF PLK4 ELAVL1 MORF4L2 FANCL STX11
DNAJC25-GNG10 B4GALT7 SUN3 RADX PRPH2 OTC AKAP13 SLC4A7 TCEAL4 IL23A LOC100287525 STRAP COX16 GEMIN8P4 COMMD8 DOCK6 NAP1L4 ZNF233 CCDC6 TP53TG3 EP400P1 CD200R1 RNF19B CD6 APOL1
TATDN3 OR13C2 LBH FGF13 GPATCH11 LACTB FGF2 THSD7A TMEM126B RHOXF1 LOC100129361 VPS33A GK LRRC34 MAGEE2 TRPV2 PEG10 GOLPH3L NRAS TBC1D13 FLJ45079 PLRG1 GALNTL6 MED12L LPCAT1
SPATS1 TTC39A ZBTB49 DRG2 TPPP3 TRDN CACHD1 TSEN34 RFK PNPLA5 FAM114A2 NT5C2 KIF6 KLHDC8B KLHL15 EBF3 NUDT17 ASPG SPMIP5 FNDC3A PODXL2 CDKN1C PCBD2 CCDC50 GJA10
DLX1 SMARCD3 SLC25A21-AS1 ZNF81 HMGCR LSM12 CDCA8 COX6B2 PAPSS1 KIF24 NSMCE3 TMEM100 ANKIB1 EPHA7 SDS COX6A2 IDH1 GLMP PDE6H PDGFB SALL3 LOC442517 SHISAL2A THNSL2 VWA5A
DLX6 TMIE RTL9 GNMT MYDGF PSMB2 SKAP1 B3GALT6 MSMO1 C15orf40 PARG RSPO4 KLHL1 CHEK2 GAA NBDY CXCL2 GPALPP1 DYNLL1 XIRP2 DARS1 LOC100289361 EXOC3-AS1 CPEB3 PMS2P5
ATP6V0E2-AS1 PRSS23 RND3 FRMD3 HUWE1 KRTAP5-8 PPIL3 FOXD1 IQCK LOC644450 VCP POU2F2 GNAS LOC100130256 NOL8 PSMD10 NGB TUBBP6 SAR1A IFT56 HDGFL1 HEY1 DNAJC2 MRPS33 TAC1
KDELR1 TMEM31 NEXMIF EPB42 TMEM47 TEX46 ZNF558 ZCCHC12 ZFP30 RAB40A SPPL2C DACH1 MAGEB2 SHC2 DDA1 LEFTY1 FKTN ZNF490 IFT74 ATPSCKMT TAOK2 ZNF227 MIR9-1HG DAP3 FNBP1L
SRA1 RALYL DEFB129 PAXX GPC6 EIF4EBP1 DNALI1 PRXL2B DDC LMO1 PBXIP1 SARAF ARMH3 PGAP1 IGSF1 SLC9B2 SLC22A3 STX17-AS1 POM121B LOC100272217 UTS2 CHRM2 JRKL MRPL32 GPD1L
AQR NID1 CD24 SCN4A PPIL4 DHX57 CD151 SYTL4 SLAMF7 JKAMP SOX11 CENPE SGSM1 TCEAL7 ONECUT3 CEBPZ DNAH14 FUCA1 ELP2 SLC25A39

Low expression (527):
SEC24C, SERTAD1, LY6S-AS1, FOXE3, ZNF581, LRRC15, COX10, ZNF302, HYAL1, HAGHL, RNF121, LOC100129831, TANGO6, TMEM198B, CCDC47, HNRNPA2B1, NGDN, ADAMTS2, EOLA2-DT, BTBD19, URM1, PFKL, CCDC9, SLC7A5P2, TMEM179,
EEF2, CACNA1A, SPDYE1, ST14, LCN8, SELENON, SMG1, MORN1, LOC100128361, CNIH1, LGALS9, GNL1, MFHAS1, CHST10, COL6A2, DRC5, DEGS2, SH3GL1, GLE1, GAN, RNA28S5, SNAI3, PGM2, IL1R1, PSAP,
MVB12A, TSPAN14, LETMD1, TYSND1, GLIDR, FBXW11, CHTF8, IKBKG, GGT7, RPL3L, LOC100132249, ANXA11, IP6K1, PRKCH, USP19, PDHX, GDF2, UBAC2, NDUFS4, ACTN4, MGRN1, ZNF121, PROCR, KRT7, MAPK8IP3,
MBTPS2, GRB7, GATAD2B, UCKL1, PRO2012, FGFRL1, BTAF1, AGFG1, ZNF263, ARMC5, RPE, RDH14, ZNF639, NUP85, ARHGAP10, TRAFD1, SRP68, TMEM18, SEPTIN14, DRD3, SIAH1, FLJ38668, VPS9D1, SPATA7, ADAM9,
PKD1P1, ALG12, CDK10, AKAIN1, ST6GALNAC4, SCAMP5, COMMD7, THTPA, RNF144A, PAQR3, APPBP2, F13A1, TRAPPC3, MARK3, ZDHHC3, LOC283588, SCRT1, DAG1, NFATC3, SLC35B3, EIF4H, DDIT4L, IPO13, ABHD6, MTDH,
PCOLCE, SLC47A1, SMUG1, EMC6, SLC25A5, SYNGR4, CAPRIN1, ARVP6125, SSH2, CDSN, KCNJ15, LOC494141, COLEC11, GSPT1, CEP128, PIAS4, SETD7, FAM168A, JRK, DTWD2, INPP5A, ACTR3BP2, KLF9, RGR, DPP9,
PDAP1, HDAC3, TRIM28, PSMF1, RPL22, PIK3C3, BRD9, TLCD3B, EPN3, SULT1A3, PAK4, ZNF706, GPR20, TMEM203, OR7E5P, CHCHD7, H2BC8, LAGE3, GOSR1, LIN54, LOC100288570, TBX1, ZNF689, RAB5B, FH,
KCNJ9, ERF, DYNLL2, SDHA, LGI4, VPS29, SDHAP1, ADO, SLC35A3, KRT8P41, RHBDL1, EIF3F, ZNF563, PMS2P9, TSC22D3, LOC100289290, TAF8, MTMR4, ZNF460, KCTD11, HOXA4, H4C12, TTC16, BCL2L1, ROBO4,
RNF214, PEX7, RDH5, ACP2, DUSP5P1, LLGL1, IMP3, CYP4F2, LRRK1, ZBTB48, NEMP2, LRRC45, PKD1, MEGF6, CLEC3B, PPP4R2, G6PD, SNX17, EOLA1, GAS2L1, LMO2, TNFAIP1, HUS1B, GPC2, COPA,
GTPBP6, TEAD4, SLC25A52, PEX5, FMR1, CDK5RAP1, OSBPL7, ATP5MC3, ADSL, ZNF230, MRM3, SFTA1P, SEC23B, CLCN4, SMG1P7, CTU1, MAVS, FAM20C, SEMA7A, KCNA2, SNRPE, KCNA1, BAX, LINC02210, STK4,
SCN1B, LOC729317, RBSN, SCN4B, MED7, GIGYF1, GPR63, PEPD, SDHC, TFE3, MRPL45, PWP2, AP5B1, UBE3C, POLD2, RNPEP, PCDHGB1, SP2, BEST3, UPP2, CEP85, OSGIN1, UBE2D3, HNRNPUL2, SLC30A4,
DKFZP434A062, C1QTNF2, TIAL1, TM4SF18, ATP6V1E2, PROSER3, FAM186B, CCM2L, CACTIN, CIZ1, PRMT8, GPR137, PRKN, SAMD8, LOXL2, DPP6, DELE1, OCEL1, CCNB2, RSPH3, PCK2, ENDOG, CFAP418, NDUFS2, TRIM25,
RAD54L2, SLC19A2, MIDN, SUV39H2, PGP, JPH1, GBF1, CLK2P1, ZNF354C, BDH1, PTPN3, SLC49A3, ISX, GSDMD, STARD5, HSPA1L, SH3YL1, ZNF347, SIAH2, MARS1, SH3GL2, CHMP6, EIF4E2, U2AF2, LRWD1,
RER1, ATP5F1B, SAT2, SPTBN4, NAXD, SULT1A4, SEMA4C, FIRRE, CCNB1IP1, CBY1, OIP5-AS1, AKT1, GABRD, CBARP, SKP2, RNF138, ARL5B, GLMN, ESRRG, CCSAP, KCNK12, SLC35E1, CRMA, MXRA7, HSFX1,
LINC02907, HSPA8, FAM168B, IDI2, OGN, ZNF34, ADGRA2, TONSL, IRF2BP1, LOC284441, FOSL1, TAP2, COMMD5, KLHL17, VPS50, PLCXD1, SNX21, RPL7L1, MPZ, METTL16, STK16, RIPPLY3, MOGS, ATP1B1, SBF1,
ACSL6, ZNF324, FHL2, CLEC2L, TAF15, PIK3R2, CCL27, MRM1, ZNF70, CIP2A, COL4A2, GOLGA8CP, USP2, ZNF574, PDHB, CHFR, RHOT1, ZSWIM9, NTN5, RAB1B, ZMAT5, GPAA1, FAM110C, MIR600HG, OGG1,
KIF3B, ZBTB18, SPRYD3, USHBP1, ZNF655, PTAR1, UBL7, USF1, DVL3, GATB, SIRAL2, ATP2B2, ARFRP1, KRTAP6-2, TPCN2, DQX1, ROGDI, ADORA2A, LOC285074, NDUFB5, CREBBP, RNF6, SPDYE3, SPRY2, ARID3A,
LOC649305, CD163L1, ZNF780B, LRFN1, TAS2R13, TSPAN5, MED24, UQCRC1, WDFY3, CHST2, EWSR1, ZNF488, TMEM218, UQCR10, ADAM23, ADORA1, INCA1, NFKBIB, HAPSTR1, GTF2H4, IGFBP5, MIGA2, PPP1R15B, CSTF2T, ADCY4,
IGKV1D-8, TBCD, OPN4, USP28, GRAP, VKORC1, MRPL43, KCTD2, SOX12, SMG1P1, C2CD4D, MRPS24, KLHL21, GTF3C2, RPUSD4, BTNL10P, HLF, KIFC2, SAA2, KCNK9, MGC72080, YRDC, ATP5F1C, DUSP8P1, DET1,
TDP2, ZFYVE9, PDSS2, INO80D, CACNA1F, TMEM50A, SLC6A6, SIAH3, NACC1, FLNA, PDCD6IPP2, BUD31, ZNF787, AKAP7, RBPMS2, PPP1CA, RAB11FIP5, ZNF436, SNX20, OSGIN2, DHDDS, DDRGK1, DPP8, RC3H2, SHPK,
TIMM9, CTNS, JDP2, SIGLEC17P, IL36B, H4C6, QTGAL, ANKHD1, KRTAP5-11, SLC7A6, GDE1, NFIX, XKRX, HECA, SRARP, LRRC58, XPO7, DPP3, PKDCC, TNPO3, LOC100190986, NDUFA12, VCX3A, FAM13A-AS1, CEBPA-DT,
RNF123, TRIM44

Gene set: perifornical nucleus, left
